Gene list: HP_HYPERTENSIVE_RETINOPATHY
Species: Homo sapiens
Database: MSigDB 2026.2.Hs, Human Phenotype Ontology
Description: Hypertensive retinopathy. Condition of the retina, secondary to severe systemic arterial hypertension which can be acute or longstanding. Features include one or several of the following: retinal vascular tortuosity, arteriovenous crossing signs, retinal cotton wool spot and intraretinal hemorrhages. It can be associated with optic disc swelling. [PMID:36196693]
Exact source: HP:0001095

Members (23):
- CCND1 (cyclin D1)
- COL4A3 (collagen type IV alpha 3 chain)
- COL4A4 (collagen type IV alpha 4 chain)
- COL4A5 (collagen type IV alpha 5 chain)
- DLST (dihydrolipoamide S-succinyltransferase)
- DNMT3A (DNA methyltransferase 3 alpha)
- EPAS1 (endothelial PAS domain protein 1)
- FH (fumarate hydratase)
- HSD11B2 (hydroxysteroid 11-beta dehydrogenase 2)
- KIF1B (kinesin family member 1B)
- LAMB1 (laminin subunit beta 1)
- MAX (MYC associated transcriptional regulator X)
- MDH2 (malate dehydrogenase 2)
- NF1 (neurofibromin 1)
- RET (ret proto-oncogene)
- SDHA (succinate dehydrogenase complex flavoprotein subunit A)
- SDHAF2 (succinate dehydrogenase complex assembly factor 2)
- SDHB (succinate dehydrogenase complex iron sulfur subunit B)
- SDHC (succinate dehydrogenase complex subunit C)
- SDHD (succinate dehydrogenase complex subunit D)
- SLC25A11 (solute carrier family 25 member 11)
- TMEM127 (transmembrane protein 127)
- VHL (von Hippel-Lindau tumor suppressor)
